microRNA set: GO0010881 regulation of cardiac muscle contraction by regulation of the release of sequestered calcium ion
Species: Rattus norvegicus
Database: miEAA, miRWalk GO mature

microRNAs (1):
- rno-miR-1-3p
